Organism: Homo sapiens
Source: Enrichr library lncHUB lncRNA Co-Expression
Set type: genes whose expression correlates most with the named gene across public RNA-seq samples
Resource: https://amp.pharm.mssm.edu/lnchub/

Genes (100):
ABL2 ADAM23 ALDH1L2 ANKRD13B ANLN ARHGEF4 ARL10 ASAP1 ATP1B3 BEND6 BICD2 C22orf23 CAMSAP1 CAMSAP2 CCSAP CD109 CDK5R1 CDYL CENPP CEP97 CKAP2L CKAP5 CLASP1 CLCA2 CORO1C
CRKL DHX36 DIP2B DSC3 DST DUSP7 DVL3 DYNC1H1 E2F7 EFS EXOC6B EXTL3 FANCE FBXL18 FBXO45 FGD1 FRMD6 FSCN1 GAREM2 GPC1 GPR161 GPRIN1 GSK3B HR IFI16
IGSF3 INCENP IPO9 IPPK KCTD15 KHSRP KIAA0930 KIAA1549L KIF14 KIF3C KRT6A LLGL1 LRP12 LRRC4 LRRC8A MAP4K4 MAP7D1 MAPKBP1 MARK1 MCC MICALL1 MSANTD3 MTCL2 NAV1 NUP188
PANX1 PCYT1A PGAP1 PKP1 PLXNA1 PSMD2 PTGFRN QSER1 SH3PXD2B SLC7A5 SNAI2 SOX15 SOX2 SPRTN SRGAP2 SRGAP2B SRPK2 STX6 TENM2 TMCC2 TP63 TTL UBXN7 VANGL2 WDR47

Gene list: IPO9-AS1
